Organism: Mus musculus
Source: MSigDB 2026.2.Mm, Mammalian Phenotype Ontology

Members (31):
St8sia2, Nrp2, Plxna2, Cacng2, Chl1, Trp73, Sema6b, Olig3, Lyst, Plxna4, Slc30a3, Ywhaz, Gdi1, Mir124a-1hg, Ppp3ca, Ckb, Nr2e1, Plxna3, Sema6a, Mt3, Lrrk2, Lnx1, Ston2, Ephb2, Ephb1,
Lgi1, Mical1, Tuba1a, Kcnj6, Fmr1, Dcx

Set: MP_ABNORMAL_HIPPOCAMPAL_MOSSY_FIBER_MORPHOLOGY
any anomaly in the extent or projection of the axons of a hippocampal granule cell, including dentate gyrus granule cell and CA3 granule cell, characterized by expansions (mossy fiber expansions) giving the fibers a mossy appearance
Exact source: MP:0002761
